# laminin-11 complex (GO:0043260)

Organism: Homo sapiens
Source: miEAA, GO Annotations indirect mature

microRNAs (88):
hsa-miR-5011-5p, hsa-miR-93-5p, hsa-miR-6884-3p, hsa-miR-484, hsa-miR-190a-3p, hsa-miR-4766-5p, hsa-miR-3201, hsa-miR-6751-5p, hsa-miR-3187-3p, hsa-miR-424-5p, hsa-miR-142-3p, hsa-miR-7110-5p, hsa-miR-4433b-3p, hsa-miR-4255, hsa-miR-4745-5p, hsa-miR-548an, hsa-miR-372-5p, hsa-miR-6768-3p, hsa-miR-6847-5p, hsa-miR-106b-5p, hsa-miR-373-5p, hsa-miR-2861, hsa-miR-335-5p, hsa-miR-205-5p, hsa-miR-193b-3p,
hsa-miR-10b-5p, hsa-miR-6722-3p, hsa-miR-922, hsa-miR-519d-3p, hsa-miR-6803-5p, hsa-miR-20a-5p, hsa-miR-4676-3p, hsa-miR-140-5p, hsa-miR-4316, hsa-miR-216a-5p, hsa-miR-4484, hsa-miR-6132, hsa-miR-320a-3p, hsa-miR-196b-5p, hsa-miR-4481, hsa-miR-6752-5p, hsa-miR-1294, hsa-miR-92a-3p, hsa-miR-497-5p, hsa-miR-195-5p, hsa-miR-1909-3p, hsa-miR-2467-3p, hsa-miR-153-3p, hsa-miR-4791, hsa-miR-15a-5p,
hsa-miR-1296-3p, hsa-miR-5089-3p, hsa-miR-98-5p, hsa-miR-16-5p, hsa-miR-892b, hsa-miR-3973, hsa-miR-17-5p, hsa-miR-371a-5p, hsa-miR-1827, hsa-miR-4520-3p, hsa-miR-548k, hsa-miR-452-5p, hsa-miR-524-5p, hsa-miR-4447, hsa-miR-6835-5p, hsa-miR-6838-5p, hsa-miR-8054, hsa-miR-20b-5p, hsa-miR-124-3p, hsa-miR-15b-5p, hsa-miR-29c-3p, hsa-miR-3190-5p, hsa-miR-495-5p, hsa-miR-4433a-3p, hsa-miR-616-5p,
hsa-miR-1205, hsa-miR-29b-3p, hsa-miR-892c-3p, hsa-miR-4472, hsa-miR-6836-5p, hsa-miR-520d-5p, hsa-miR-6842-5p, hsa-miR-448, hsa-miR-371b-5p, hsa-miR-193a-3p, hsa-miR-4529-5p, hsa-miR-10a-5p, hsa-miR-548av-5p
